Organism: Pseudomonas aeruginosa PAO1
Source: Gene Ontology annotations
Aspect: molecular function
Evidence codes: IBA biological aspect of ancestor; IDA direct assay; IEA electronic annotation

Genes annotated directly (1):
- kynB (kynurenine formamidase KynB): enables, IDA PMID:14592712; IDA PMID:24942958; IEA; IBA

GO term: arylformamidase activity
Catalysis of the reaction: N-formyl-L-kynurenine + H2O = formate + L-kynurenine.
Identifier: GO:0004061
Parent terms: is a hydrolase activity, acting on carbon-nitrogen (but not peptide) bonds, in linear amides
